Organism: Macaca mulatta
Source: Gene Ontology annotations
Aspect: molecular function
Evidence codes: IBA biological aspect of ancestor; IEA electronic annotation

Genes annotated directly (6):
- PJA2 (praja ring finger ubiquitin ligase 2): enables, IEA
- PKIA: enables, IBA; IEA
- PRKAG2 (protein kinase AMP-activated non-catalytic subunit gamma 2): enables, IEA
- PRKAR1A: enables, IBA; IEA
- PRKAR2A: enables, IBA; IEA
- RAB13 (RAB13, member RAS oncogene family): enables, IEA

Genes annotated directly: enables, IEA; IBA (4):
- PKIB
- PKIG
- PRKAR1B
- PRKAR2B

GO term: cAMP-dependent protein kinase inhibitor activity
Binds to and stops, prevents or reduces the activity of a cAMP-dependent protein kinase.
Identifier: GO:0004862
Parent terms: is a cAMP-dependent protein kinase regulator activity; is a protein serine/threonine kinase inhibitor activity
